Organism: Mus musculus
Source: MSigDB 2026.2.Mm, Mammalian Phenotype Ontology

Members (78):
- Tedc2 (tubulin epsilon and delta complex 2)
- Cplane1 (ciliogenesis and planar polarity effector 1)
- Sinhcaf (SIN3-HDAC complex associated factor)
- Foxp4 (forkhead box P4)
- Gdf11 (growth differentiation factor 11)
- Gli2 (GLI-Kruppel family member GLI2)
- Nog (noggin)
- Foxf1 (forkhead box F1)
- Wnt5a (WNT family member 5A)
- Shh (sonic hedgehog signaling molecule)
- Ovol2 (ovo like zinc finger 2)
- Hgs (HGF-regulated tyrosine kinase substrate)
- Inhba (inhibin beta-A)
- Slit2 (slit guidance ligand 2)
- Smad2 (SMAD family member 2)
- Ror2 (receptor tyrosine kinase-like orphan receptor 2)
- Nsun2 (NOL1/NOP2/Sun domain family member 2)
- Ercc5 (excision repair cross-complementing rodent repair deficiency, complementation group 5)
- Lgr4 (leucine-rich repeat-containing G protein-coupled receptor 4)
- Pgap1 (post-GPI attachment to proteins 1)
- Wnt3a (WNT family member 3A)
- Gata4 (GATA binding protein 4)
- Dact1 (dishevelled-binding antagonist of beta-catenin 1)
- Prkar1a (protein kinase, cAMP dependent regulatory, type I, alpha)
- Igf2bp1 (insulin-like growth factor 2 mRNA binding protein 1)
- Ptk2 (PTK2 protein tyrosine kinase 2)
- Trp63 (transformation related protein 63)
- Cyp26a1 (cytochrome P450, family 26, subfamily a, polypeptide 1)
- Mcm4 (minichromosome maintenance complex component 4)
- Gata6os (GATA binding protein 6, opposite strand)
- Dnah5 (dynein, axonemal, heavy chain 5)
- Sox17 (SRY (sex determining region Y)-box 17)
- Ednrb (endothelin receptor type B)
- Efnb2 (ephrin B2)
- Furin (furin, paired basic amino acid cleaving enzyme)
- Pxn (paxillin)
- Trim28 (tripartite motif-containing 28)
- Smad5 (SMAD family member 5)
- Foxa2 (forkhead box A2)
- Bmp4 (bone morphogenetic protein 4)
- Mapk7 (mitogen-activated protein kinase 7)
- Pdx1 (pancreatic and duodenal homeobox 1)
- Psph (phosphoserine phosphatase)
- Otx2 (orthodenticle homeobox 2)
- Rapgef2 (Rap guanine nucleotide exchange factor (GEF) 2)
- Nodal (nodal growth differentiation factor)
- Twsg1 (twisted gastrulation BMP signaling modulator 1)
- Mixl1 (Mix paired-like homeobox)
- Cdkn1c (cyclin dependent kinase inhibitor 1C)
- Setd5 (SET domain containing 5)
- Pex5 (peroxisomal biogenesis factor 5)
- Pcsk6 (proprotein convertase subtilisin/kexin type 6)
- Ldb1 (LIM domain binding 1)
- Nkx2-1 (NK2 homeobox 1)
- Rdh10 (retinol dehydrogenase 10 (all-trans))
- Nckap1 (NCK-associated protein 1)
- Apc (APC, WNT signaling pathway regulator)
- Tbx6 (T-box 6)
- Epb41l5 (erythrocyte membrane protein band 4.1 like 5)
- Fgf10 (fibroblast growth factor 10)
- Tlr4 (toll-like receptor 4)
- Cep135 (centrosomal protein 135)
- Foxl1 (forkhead box L1)
- Pitx2 (paired-like homeodomain transcription factor 2)
- Irf6 (interferon regulatory factor 6)
- Runx1t1 (RUNX1 translocation partner 1)
- Rspo2 (R-spondin 2)
- Nr6a1 (nuclear receptor subfamily 6, group A, member 1)
- Col19a1 (collagen, type XIX, alpha 1)
- Nkx2-3 (NK2 homeobox 3)
- Fam20b (FAM20B, glycosaminoglycan xylosylkinase)
- Vangl2 (VANGL planar cell polarity 2)
- Ehf (ets homologous factor)
- Tcf7l1 (transcription factor 7 like 1 (T cell specific, HMG box))
- Crb2 (crumbs family member 2)
- Sall4 (spalt like transcription factor 4)
- Zfp568 (zinc finger protein 568)
- Vcl (vinculin)

Gene list: MP_ABNORMAL_DIGESTIVE_SYSTEM_DEVELOPMENT
abnormal formation of the organ system that converts ingested food to nutrients and energy
Exact source: MP:0003119
